# regulation of MAPK cascade (GO:0043408)

Organism: Caenorhabditis elegans
Source: WormEnrichr library GO Biological Process 2018
Set type: genes annotated to a Gene Ontology biological process

Genes (44):
- B0252.1 (Protein kinase domain-containing protein)
- daf-7 (Dauer larva development regulatory growth factor daf-7)
- dbl-1 (Protein dbl-1)
- egl-15 (Myoblast growth factor receptor egl-15;receptor protein-tyrosine kinase)
- F09A5.2 (Putative tyrosine-protein kinase F09A5.2)
- F09G2.1 (Protein kinase domain-containing protein)
- F11E6.8 (Protein kinase domain-containing protein;Serine-threonine/tyrosine-protein kinase catalytic domain-containing protein)
- F59F5.3 (Protein kinase domain-containing protein)
- flor-1 (Protein kinase domain-containing protein)
- gap-3 (Ras-GAP domain-containing protein;SH2 domain-containing protein)
- hen-1 (HEsitatioN behavior)
- kin-15 (Receptor-like tyrosine-protein kinase kin-15;receptor protein-tyrosine kinase)
- kin-16 (Receptor-like tyrosine-protein kinase kin-16)
- kin-23 (pseudo)
- kin-30 (Protein kinase domain-containing protein)
- kin-36 (Protein kinase domain-containing protein)
- kin-9 (Protein kinase domain-containing protein)
- let-23 (Receptor tyrosine-protein kinase let-23;receptor protein-tyrosine kinase)
- lin-18 (Inactive tyrosine-protein kinase RYK)
- max-2 (Serine/threonine-protein kinase max-2;non-specific serine/threonine protein kinase)
- msp-77 (Major sperm protein 77/79)
- ndk-1 (Nucleoside diphosphate kinase)
- nipi-3 (Protein nipi-3)
- old-1 (Tyrosine-protein kinase receptor old-1)
- old-2 (receptor protein-tyrosine kinase)
- pak-1 (Serine/threonine-protein kinase pak-1)
- pak-2 (Serine/threonine-protein kinase pak-2)
- puf-8 (PUM-HD domain-containing protein)
- R09D1.12 (Protein kinase domain-containing protein)
- R09D1.13 (Protein kinase domain-containing protein)
- riok-1 (Serine/threonine-protein kinase RIO1)
- rpm-1 (E3 ubiquitin-protein ligase rpm-1)
- stam-1 (Signal transducing adapter molecule 1)
- svh-1 (Serine protease svh-1)
- svh-2 (Tyrosine-protein kinase receptor svh-2)
- tig-2 (TGF-beta family profile domain-containing protein)
- tig-3 (TGF-beta family profile domain-containing protein)
- unc-129 (BMP-like protein unc-129)
- vab-1 (Ephrin receptor 1)
- ver-1 (Protein ver-1)
- ver-3 (Tyrosine-protein kinase receptor ver-3)
- ver-4 (Tyrosine-protein kinase receptor ver-4)
- W04G5.10 (receptor protein-tyrosine kinase)
- Y50D4B.6 (receptor protein-tyrosine kinase)
